Organism: Danio rerio
Source: Gene Ontology annotations
Aspect: molecular function
Evidence codes: IBA biological aspect of ancestor

Genes annotated directly (1):
- srp54 (signal recognition particle 54): enables, IBA

GO term: endoplasmic reticulum signal sequence receptor activity
Binding to an endoplasmic reticulum signal peptide, a short stretch of amino acids found in a protein that acts as a signal to localize the protein to the endoplasmic reticulum.
Identifier: GO:0030942
Synonyms: ER signal peptide binding
Parent terms: is a signal sequence receptor activity
